Disease: congenital hereditary facial paralysis-variable hearing loss syndrome
Species: Homo sapiens
Database: GenCC gene-disease validity submissions
Identifier: MONDO:0017627

Genes (1):
- HOXB1 (homeobox B1): supportive (autosomal recessive, Orphanet) PMID:22770981
